membrane depolarization during SA node cell action potential
Homo sapiens, Gene Ontology annotations

The process in which SA node cardiac muscle cell membrane potential changes in the depolarizing direction from the negative resting potential towards the positive membrane potential that will be the peak of the action potential.

Identifier: GO:0086046
Synonyms: membrane depolarization involved in regulation of SA node cardiac muscle cell action potential; membrane depolarization involved in regulation of SAN cardiac muscle cell action potential; membrane depolarization involved in regulation of sinoatrial node cardiac muscle cell action potential
Parent terms: is a membrane depolarization during cardiac muscle cell action potential; part of SA node cell action potential
Aspect: biological process
Evidence codes: IMP mutant phenotype; ISS sequence or structural similarity; TAS traceable author statement

Genes annotated directly (5):
- ANK2 (ankyrin 2): involved in, TAS PMID:19098452
- CACNA1D (calcium voltage-gated channel subunit alpha1 D): involved in, IMP PMID:21131953
- CACNA1G (calcium voltage-gated channel subunit alpha1 G): involved in, ISS
- HCN4 (hyperpolarization activated cyclic nucleotide gated potassium channel 4): involved in, IMP PMID:16407510
- SCN5A (sodium voltage-gated channel alpha subunit 5): involved in, IMP PMID:18616619
